Organism: Homo sapiens
Source: Probes & Drugs

Targets (4):
- AKR1B1 (aldo-keto reductase family 1 member B): biochemical pActivity 7.6
- MMP13 (matrix metallopeptidase 13): biochemical pActivity 5.33
- MMP3 (matrix metallopeptidase 3): biochemical pActivity 4.85
- PTPN1 (protein tyrosine phosphatase non-receptor type 1): biochemical pActivity 4.06

Compound: PD242983
